# EPI-2424-1 (SUFU)

Organism: Homo sapiens
Source: Harmonizome dataset NURSA Protein Complexes
Set type: protein complex
Association: protein-protein complex associations by identification of protein in complex recovered using IP-MS
Measurement: protein complex by immuno-precipitation followed by mass spectrometry

Genes (293):
COPS4, RABGAP1, UCHL5, ATXN10, EEF1G, RFC2, EIF3L, EIF3E, MAGED2, DCD, EIF4A1, VIM, FAM114A1, CCT8, SNRPD3, DRG1, CLTC, NUP205, PTBP1, RPS3, DIDO1, SEC13, RIC8A, HSPA1A, ANXA7,
ANAPC7, ARF4, PDCD6, COPZ1, HUWE1, ARF5, RPL7, PSME3, HLTF, HMG20B, ATG3, AHNAK, SHC1, VDAC1, IPO9, SMARCC2, SEC16A, MATR3, DDX19B, TUBB2A, PRDX2, PFKL, PRDX1, PCMT1, CSTA,
TUBB6, PDXDC1, TRIP13, FEN1, IQGAP1, EIF3M, ATP5F1B, SAMD1, MYH9, CAPG, EPRS1, HNRNPU, COG5, YKT6, DYNC1I2, RFC4, PHB2, SMARCE1, FAF1, DSG1, WNK4, UBE2Z, PAK2, H2AC12, MYL12B,
DNM1L, PDCD4, XRCC6, HSPA1B, HNRNPA2B1, LMNA, SAR1B, TBL1XR1, HSPB1, CCAR2, SCML2, IRF2BPL, AXIN1, MYL6, NUDC, SUFU, KIF23, CCT3, CCT2, BAG6, ACTG2, KLHL7, PCBP1, CDK2, EDEM1,
CELSR1, RCOR1, H2BC3, RAB1B, DNM2, JUP, H1-6, TCP1, IPO5, ABHD14B, EEF2, CSE1L, PRPF6, RPS16, SMC2, SF3A1, UBA5, TUBB2B, HSPA5, TUBA4A, AIP, DYNC1H1, ACACA, COPA, RPA1,
IARS1, WRNIP1, XPO1, HSPA6, NFIC, IPO7, U2AF1, HDAC1, TRA2A, IRF2BP1, EEF1A1, NIBAN2, UBC, H4C1, OXSR1, MOB1A, TBC1D15, GTF2I, PHF21A, PABPC4, ACTG1, RCN1, XPO5, ARHGAP1, MAD2L1,
KDM1A, DDX17, NELFCD, ACTB, ELOC, TUBB7P, UBE2K, ARCN1, DDX3X, MTMR2, PDCD6IP, CCT4, POLD1, DDX39A, IPO8, DDX5, CKAP5, RNH1, RAB3GAP2, PCBP2, RUVBL2, RPL11, PARP1, PHLDA1, CAND1,
TNPO1, TUBB4B, BAG4, GAPVD1, APPL1, AHSA1, HSP90AB1, RARS1, STAT3, HNRNPK, TLN1, STIP1, PML, PMVK, CRBN, HSPA8, KPNA1, EEF1A2, TUBB3, ANLN, CTNND1, POLR2E, SCRIB, VPS53, TUBG1,
HSPD1, NCAPG, PLA2G4A, RFC5, HNRNPM, LRRC40, PHGDH, UBQLN4, HDLBP, SMC4, CNOT1, EIF4G2, SBF1, TUBB, MAD1L1, MAP2K2, TUBA1C, NDRG1, OTULIN, EFHD2, FLNA, UBE2M, RFC3, EIF4A3, TUBA3E,
PLIN3, KIF11, USO1, EIF3F, H2BC13, RAB37, IRF2BP2, LARS1, YWHAG, DDIT4, HRNR, HAT1, KPNB1, MLXIPL, YWHAE, FHL3, DDB1, RUVBL1, PHB1, IRS2, NUMA1, TXN, RANGAP1, RBBP4, ARHGEF1,
RBM17, GCN1, CCT5, DAB2, HSPBP1, STAT5B, CTNNA1, APC, HSP90AA1, PRKAR2A, RIN1, DUSP23, EIF4G1, TARDBP, CCT6A, BAG3, HSP90B1, PRDX6, UBR5, TTC4, ALDOA, DIAPH1, FUBP3, HSPA2, KPNA6,
RPS14, DSP, FASN, NUP93, GATAD2B, RAVER1, L3MBTL3, SFMBT1, RUFY1, GAPDH, HSPA1L, ZC3H7B, SH3GLB1, HAPLN1, RPA3, DYNC1LI1, TRUB1, CCT7
